Curated Gene Ontology annotations of one organism
Evidence codes: ISS sequence or structural similarity

host cell Golgi apparatus (cellular component, GO:0044177)
- Q18LF6 (Tegument protein UL51 homolog): located in, ISS

host cell cytoplasm (cellular component, GO:0030430)
- Q18LF6: located in, ISS

viral tegument (cellular component, GO:0019033)
- Q18LF6: located in, ISS

Organism: Elephantid herpesvirus 1 (isolate Kiba)
